Set: valine
Species: Homo sapiens
Database: Harmonizome dataset GeneRIF Biological Term Annotations
Set type: biological term
Association: gene-biological term associations from literature-supported statements describing functions of genes
Measurement: association by literature curation

Genes (49):
ALDH2 AQP8 ATG7 ATP2A1 ATP2A2 ATP2A3 BDNF BRCA2 CETP CFTR CHRNE COL2A1 COMT CRYGS DLD ERBB2 F8 FCGR3A FKBP1A FSHR GJB2 GP6 GSTM1 GSTP1 GSTT1
HEXA HIBCH HTT INSR JAK2 KITLG LCAT MMP12 MYC MYCN NECTIN1 NEFM PNKD PRNP QTRT1 RAD51 RYR2 RYR3 SCNN1G SOD1 SOD2 TARDBP TK1 TTR
